GO term: glycerol-3-phosphate dehydrogenase (NAD+) activity
Species: Sus scrofa
Database: Gene Ontology annotations
Description: Catalysis of the reaction: NAD+ + sn-glycerol 3-phosphate = dihydroxyacetone phosphate + H+ + NADH.
Identifier: GO:0141152
Synonyms: alpha-glycerol phosphate dehydrogenase (NAD) activity; alpha-glycerophosphate dehydrogenase (NAD) activity; glycerol phosphate dehydrogenase (NAD) activity; glycerol-3-phosphate dehydrogenase (NAD) activity; glycerol-3-phosphate dehydrogenase [NAD+] activity; glycerophosphate dehydrogenase (NAD) activity
Parent terms: is a glycerol-3-phosphate dehydrogenase [NAD(P)+] activity
Aspect: molecular function
Evidence codes: IEA electronic annotation

Genes annotated directly (1):
- GPD1 (glycerol-3-phosphate dehydrogenase 1): enables, IEA
